resistance to chemicals: decreased (chondramide derivative)
Saccharomyces cerevisiae S288C, Saccharomyces Genome Database phenotype annotations

Parent terms: is a resistance to chemicals: decreased

Genes whose perturbation gives this phenotype (304):
- AAC1: null, heterozygous diploid, systematic mutation set PMID:24360837
- ABP1 (Abp1p): null, homozygous diploid, systematic mutation set PMID:24360837
- AIM3: null, homozygous diploid, systematic mutation set PMID:24360837
- AIM7: null, homozygous diploid, systematic mutation set PMID:24360837
- AIP1: null, homozygous diploid, systematic mutation set PMID:24360837
- ALG8: null, homozygous diploid, systematic mutation set PMID:24360837
- APL2: null, homozygous diploid, systematic mutation set PMID:24360837
- APL4: null, homozygous diploid, systematic mutation set PMID:24360837
- APL5: null, homozygous diploid, systematic mutation set PMID:24360837
- APL6: null, homozygous diploid, systematic mutation set PMID:24360837
- APM1 (Apm1p): null, homozygous diploid, systematic mutation set PMID:24360837
- APM2: null, heterozygous diploid, systematic mutation set PMID:24360837
- APM3: null, homozygous diploid, systematic mutation set PMID:24360837
- APS1: null, homozygous diploid, systematic mutation set PMID:24360837
- APS3 (Aps3p): null, homozygous diploid, systematic mutation set PMID:24360837
- ARC15 (Arc15p): null, heterozygous diploid, systematic mutation set PMID:24360837
- ARC18: null, heterozygous diploid, systematic mutation set PMID:24360837; null, homozygous diploid, systematic mutation set PMID:24360837
- ARC19: null, heterozygous diploid, systematic mutation set PMID:24360837
- ARC35: null, heterozygous diploid, systematic mutation set PMID:24360837
- ARC40: null, heterozygous diploid, systematic mutation set PMID:24360837
- ARF1 (Arf family GTPase ARF1): null, homozygous diploid, systematic mutation set PMID:24360837
- ARL1: null, homozygous diploid, systematic mutation set PMID:24360837
- ARL3 (Arf family GTPase ARL3): null, homozygous diploid, systematic mutation set PMID:24360837
- ARP2: null, heterozygous diploid, systematic mutation set PMID:24360837
- ARP3: null, heterozygous diploid, systematic mutation set PMID:24360837
- ATG39: null, heterozygous diploid, systematic mutation set PMID:24360837
- BBC1: null, homozygous diploid, systematic mutation set PMID:24360837
- BLS1: null, homozygous diploid, systematic mutation set PMID:24360837
- BMT5: null, heterozygous diploid, systematic mutation set PMID:24360837
- BRE5: null, homozygous diploid, systematic mutation set PMID:24360837
- BRO1: null, homozygous diploid, systematic mutation set PMID:24360837
- BRR1: null, homozygous diploid, systematic mutation set PMID:24360837
- BSD2: null, heterozygous diploid, systematic mutation set PMID:24360837; null, homozygous diploid, systematic mutation set PMID:24360837
- BUD14: null, homozygous diploid, systematic mutation set PMID:24360837
- BUD20: null, heterozygous diploid, systematic mutation set PMID:24360837
- BUD6: null, heterozygous diploid, systematic mutation set PMID:24360837
- CAF40: null, heterozygous diploid, systematic mutation set PMID:24360837; null, homozygous diploid, systematic mutation set PMID:24360837
- CAP1: null, homozygous diploid, systematic mutation set PMID:24360837
- CBC2: null, homozygous diploid, systematic mutation set PMID:24360837
- CCR4 (CCR4-NOT core exoribonuclease subunit CCR4): null, homozygous diploid, systematic mutation set PMID:24360837
- CCZ1: null, homozygous diploid, systematic mutation set PMID:24360837
- CDA1: null, heterozygous diploid, systematic mutation set PMID:24360837
- CDA2: null, heterozygous diploid, systematic mutation set PMID:24360837
- CDC39: null, heterozygous diploid, systematic mutation set PMID:24360837
- CHS5: null, homozygous diploid, systematic mutation set PMID:24360837
- CKA1: null, heterozygous diploid, systematic mutation set PMID:24360837
- CLB5: null, homozygous diploid, systematic mutation set PMID:24360837
- COF1: null, heterozygous diploid, systematic mutation set PMID:24360837
- COQ11: null, heterozygous diploid, systematic mutation set PMID:24360837
- COX5B: null, heterozygous diploid, systematic mutation set PMID:24360837
- CRN1 (coronin): null, homozygous diploid, systematic mutation set PMID:24360837
- CST6: null, homozygous diploid, systematic mutation set PMID:24360837
- CWC21: null, homozygous diploid, systematic mutation set PMID:24360837
- CYB5 (Cyb5p): null, homozygous diploid, systematic mutation set PMID:24360837
- DBF4: null, heterozygous diploid, systematic mutation set PMID:24360837
- DCR2 (phosphoprotein phosphatase): null, homozygous diploid, systematic mutation set PMID:24360837
- DCW1: null, homozygous diploid, systematic mutation set PMID:24360837
- DFG16: null, homozygous diploid, systematic mutation set PMID:24360837
- DID2: null, homozygous diploid, systematic mutation set PMID:24360837
- DID4: null, homozygous diploid, systematic mutation set PMID:24360837
- DOM34: null, homozygous diploid, systematic mutation set PMID:24360837
- ECI1: null, heterozygous diploid, systematic mutation set PMID:24360837
- ECM38: null, heterozygous diploid, systematic mutation set PMID:24360837
- EFM4: null, heterozygous diploid, systematic mutation set PMID:24360837
- EGD1: null, homozygous diploid, systematic mutation set PMID:24360837
- ELO2: null, homozygous diploid, systematic mutation set PMID:24360837
- EMA17: null, homozygous diploid, systematic mutation set PMID:24360837
- ENT3: null, homozygous diploid, systematic mutation set PMID:24360837
- ENT5: null, homozygous diploid, systematic mutation set PMID:24360837
- EPS1: null, heterozygous diploid, systematic mutation set PMID:24360837; null, homozygous diploid, systematic mutation set PMID:24360837
- ERG5: null, homozygous diploid, systematic mutation set PMID:24360837
- EST2: null, heterozygous diploid, systematic mutation set PMID:24360837
- EXG1: null, heterozygous diploid, systematic mutation set PMID:24360837
- FAF1 (Faf1p): null, heterozygous diploid, systematic mutation set PMID:24360837
- FEN2: null, homozygous diploid, systematic mutation set PMID:24360837
- FIS1: null, homozygous diploid, systematic mutation set PMID:24360837
- FMC1: null, homozygous diploid, systematic mutation set PMID:24360837
- GCD10: null, heterozygous diploid, systematic mutation set PMID:24360837
- GCV2: null, heterozygous diploid, systematic mutation set PMID:24360837
- GEF1: null, homozygous diploid, systematic mutation set PMID:24360837
- GGA2: null, homozygous diploid, systematic mutation set PMID:24360837
- GIM4: null, homozygous diploid, systematic mutation set PMID:24360837
- GIM5: null, homozygous diploid, systematic mutation set PMID:24360837
- GPG1: null, heterozygous diploid, systematic mutation set PMID:24360837
- GPI14: null, heterozygous diploid, systematic mutation set PMID:24360837
- GTA1: null, homozygous diploid, systematic mutation set PMID:24360837
- GUF1 (GTPase GUF1): null, heterozygous diploid, systematic mutation set PMID:24360837
- GVP36: null, homozygous diploid, systematic mutation set PMID:24360837
- GYP7: null, heterozygous diploid, systematic mutation set PMID:24360837
- HPM1: null, heterozygous diploid, systematic mutation set PMID:24360837
- HSE1: null, homozygous diploid, systematic mutation set PMID:24360837
- HXK2: null, homozygous diploid, systematic mutation set PMID:24360837
- HXT12: null, homozygous diploid, systematic mutation set PMID:24360837
- IDP1: null, homozygous diploid, systematic mutation set PMID:24360837
- IMH1: null, heterozygous diploid, systematic mutation set PMID:24360837
- INP53: null, homozygous diploid, systematic mutation set PMID:24360837
- IRE1: null, homozygous diploid, systematic mutation set PMID:24360837
- IST3: null, homozygous diploid, systematic mutation set PMID:24360837
- KES1: null, homozygous diploid, systematic mutation set PMID:24360837
- KEX1: null, homozygous diploid, systematic mutation set PMID:24360837
- KHA1 (Kha1p): null, homozygous diploid, systematic mutation set PMID:24360837
- KRE1: null, homozygous diploid, systematic mutation set PMID:24360837
- KRE6: null, homozygous diploid, systematic mutation set PMID:24360837
- LDB17: null, homozygous diploid, systematic mutation set PMID:24360837
- LEA1 (U2 snRNP complex subunit LEA1): null, homozygous diploid, systematic mutation set PMID:24360837
- LSM6: null, homozygous diploid, systematic mutation set PMID:24360837
- MAK10: null, homozygous diploid, systematic mutation set PMID:24360837
- MAK3: null, homozygous diploid, systematic mutation set PMID:24360837
- MAL11: null, homozygous diploid, systematic mutation set PMID:24360837
- MEC3: null, heterozygous diploid, systematic mutation set PMID:24360837
- MIG1: null, homozygous diploid, systematic mutation set PMID:24360837
- MLG1: null, heterozygous diploid, systematic mutation set PMID:24360837
- MLO127: null, heterozygous diploid, systematic mutation set PMID:24360837
- MMF1: null, heterozygous diploid, systematic mutation set PMID:24360837
- MMS22: null, heterozygous diploid, systematic mutation set PMID:24360837
- MNL1: null, homozygous diploid, systematic mutation set PMID:24360837
- MON1: null, homozygous diploid, systematic mutation set PMID:24360837
- MOT3: null, homozygous diploid, systematic mutation set PMID:24360837
- MPD1: null, heterozygous diploid, systematic mutation set PMID:24360837
- MRPL15: null, heterozygous diploid, systematic mutation set PMID:24360837
- MRPL35 (mitochondrial 54S ribosomal protein mL38 MRPL35): null, heterozygous diploid, systematic mutation set PMID:24360837
- MSH2 (mismatch repair ATPase MSH2): null, heterozygous diploid, systematic mutation set PMID:24360837
- MUP3: null, heterozygous diploid, systematic mutation set PMID:24360837
- MVB12: null, homozygous diploid, systematic mutation set PMID:24360837
- MYO5: null, homozygous diploid, systematic mutation set PMID:24360837
- NEL1: null, heterozygous diploid, systematic mutation set PMID:24360837
- NKP2: null, heterozygous diploid, systematic mutation set PMID:24360837
- NNF2: null, homozygous diploid, systematic mutation set PMID:24360837
- NNT1: null, heterozygous diploid, systematic mutation set PMID:24360837
- NPR2: null, homozygous diploid, systematic mutation set PMID:24360837
- OPI8: null, homozygous diploid, systematic mutation set PMID:24360837
- OPI9: null, heterozygous diploid, systematic mutation set PMID:24360837
- PAP2: null, homozygous diploid, systematic mutation set PMID:24360837
- PBP1: null, homozygous diploid, systematic mutation set PMID:24360837
- PEP12: null, homozygous diploid, systematic mutation set PMID:24360837
- PEP7: null, homozygous diploid, systematic mutation set PMID:24360837
- PFK26: null, heterozygous diploid, systematic mutation set PMID:24360837
- PFY1: null, heterozygous diploid, systematic mutation set PMID:24360837
- PHO13: null, homozygous diploid, systematic mutation set PMID:24360837
- PHO80: null, homozygous diploid, systematic mutation set PMID:24360837
- PIL1: null, homozygous diploid, systematic mutation set PMID:24360837
- PKH3: null, homozygous diploid, systematic mutation set PMID:24360837
- PKR1: null, homozygous diploid, systematic mutation set PMID:24360837
- PMP3: null, homozygous diploid, systematic mutation set PMID:24360837
- POP2: null, homozygous diploid, systematic mutation set PMID:24360837
- POT1: null, heterozygous diploid, systematic mutation set PMID:24360837
- PRI1: null, heterozygous diploid, systematic mutation set PMID:24360837
- PSP2: null, homozygous diploid, systematic mutation set PMID:24360837
- PST2: null, heterozygous diploid, systematic mutation set PMID:24360837
- PTR2: null, homozygous diploid, systematic mutation set PMID:24360837
- PUT7: null, heterozygous diploid, systematic mutation set PMID:24360837
- RAD7: null, heterozygous diploid, systematic mutation set PMID:24360837
- RAV1: null, homozygous diploid, systematic mutation set PMID:24360837
- RAV2: null, homozygous diploid, systematic mutation set PMID:24360837
- RCI37: null, heterozygous diploid, systematic mutation set PMID:24360837; null, homozygous diploid, systematic mutation set PMID:24360837
- REF2: null, homozygous diploid, systematic mutation set PMID:24360837
- RET2: null, heterozygous diploid, systematic mutation set PMID:24360837
- RFM1: null, homozygous diploid, systematic mutation set PMID:24360837
- RIM101: null, homozygous diploid, systematic mutation set PMID:24360837
- RIM13: null, homozygous diploid, systematic mutation set PMID:24360837
- RIM20: null, homozygous diploid, systematic mutation set PMID:24360837
- RIM21: null, homozygous diploid, systematic mutation set PMID:24360837
- RIM8: null, homozygous diploid, systematic mutation set PMID:24360837
- RIM9: null, homozygous diploid, systematic mutation set PMID:24360837
- ROM2: null, heterozygous diploid, systematic mutation set PMID:24360837; null, homozygous diploid, systematic mutation set PMID:24360837
- ROT2: null, homozygous diploid, systematic mutation set PMID:24360837
- RPL12A: null, homozygous diploid, systematic mutation set PMID:24360837
- RPL34B: null, homozygous diploid, systematic mutation set PMID:24360837
- RPL35A: null, homozygous diploid, systematic mutation set PMID:24360837
- RPL35B: null, homozygous diploid, systematic mutation set PMID:24360837
- RPS30A (40S ribosomal protein eS30 RPS30A): null, heterozygous diploid, systematic mutation set PMID:24360837
- RPS8A: null, homozygous diploid, systematic mutation set PMID:24360837
- RPS9B: null, homozygous diploid, systematic mutation set PMID:24360837
- RRD1: null, heterozygous diploid, systematic mutation set PMID:24360837
- RRF1: null, heterozygous diploid, systematic mutation set PMID:24360837
- RSM25: null, heterozygous diploid, systematic mutation set PMID:24360837
- RSO55: null, heterozygous diploid, systematic mutation set PMID:24360837
- RVS161: null, homozygous diploid, systematic mutation set PMID:24360837
- RVS167 (amphiphysin): null, homozygous diploid, systematic mutation set PMID:24360837
- SAC6: null, homozygous diploid, systematic mutation set PMID:24360837
- SAC7: null, homozygous diploid, systematic mutation set PMID:24360837
- SCS2: null, homozygous diploid, systematic mutation set PMID:24360837
- SDP1: null, heterozygous diploid, systematic mutation set PMID:24360837
- SDS3: null, heterozygous diploid, systematic mutation set PMID:24360837
- SEC26: null, heterozygous diploid, systematic mutation set PMID:24360837
- SEC28: null, heterozygous diploid, systematic mutation set PMID:24360837
- SEC72: null, heterozygous diploid, systematic mutation set PMID:24360837
- SIM1: null, heterozygous diploid, systematic mutation set PMID:24360837
- SLM1: null, heterozygous diploid, systematic mutation set PMID:24360837; null, homozygous diploid, systematic mutation set PMID:24360837
- SMU2: null, heterozygous diploid, systematic mutation set PMID:24360837
- SNF4 (AMP-activated serine/threonine-protein kinase regulatory subunit SNF4): null, heterozygous diploid, systematic mutation set PMID:24360837
- SNF7: null, heterozygous diploid, systematic mutation set PMID:24360837
- SNF8: null, homozygous diploid, systematic mutation set PMID:24360837
- SNP1 (U1 snRNP complex subunit SNP1): null, heterozygous diploid, systematic mutation set PMID:24360837
- SNT309: null, homozygous diploid, systematic mutation set PMID:24360837
- SPH1: null, heterozygous diploid, systematic mutation set PMID:24360837
- SPO22: null, heterozygous diploid, systematic mutation set PMID:24360837
- SQT1: null, heterozygous diploid, systematic mutation set PMID:24360837
- SRN2: null, homozygous diploid, systematic mutation set PMID:24360837
- SRO9: null, homozygous diploid, systematic mutation set PMID:24360837
- SSB1: null, heterozygous diploid, systematic mutation set PMID:24360837
- SSQ1: null, homozygous diploid, systematic mutation set PMID:24360837
- STP22: null, homozygous diploid, systematic mutation set PMID:24360837
- STP3: null, homozygous diploid, systematic mutation set PMID:24360837
- STP4: null, homozygous diploid, systematic mutation set PMID:24360837
- STV1: null, heterozygous diploid, systematic mutation set PMID:24360837
- SUM1: null, homozygous diploid, systematic mutation set PMID:24360837
- SWA2: null, homozygous diploid, systematic mutation set PMID:24360837
- SWH1: null, homozygous diploid, systematic mutation set PMID:24360837
- SYN8: null, homozygous diploid, systematic mutation set PMID:24360837
- SYS1: null, homozygous diploid, systematic mutation set PMID:24360837
- TAF6: null, heterozygous diploid, systematic mutation set PMID:24360837
- TCM62: null, homozygous diploid, systematic mutation set PMID:24360837
- TED1: null, heterozygous diploid, systematic mutation set PMID:24360837
- TIM18: null, homozygous diploid, systematic mutation set PMID:24360837
- TIM44: null, heterozygous diploid, systematic mutation set PMID:24360837
- TMA108: null, heterozygous diploid, systematic mutation set PMID:24360837
- TPH3: null, heterozygous diploid, systematic mutation set PMID:24360837
- TRE1: null, homozygous diploid, systematic mutation set PMID:24360837
- TRK1: null, homozygous diploid, systematic mutation set PMID:24360837
- TWF1: null, homozygous diploid, systematic mutation set PMID:24360837
- UBC12: null, heterozygous diploid, systematic mutation set PMID:24360837
- UBP3 (mRNA-binding ubiquitin-specific protease UBP3): null, homozygous diploid, systematic mutation set PMID:24360837
- VAM10: null, homozygous diploid, systematic mutation set PMID:24360837
- VAM3: null, homozygous diploid, systematic mutation set PMID:24360837
- VAM6: null, homozygous diploid, systematic mutation set PMID:24360837
- VAM7: null, homozygous diploid, systematic mutation set PMID:24360837
- VAN1: null, homozygous diploid, systematic mutation set PMID:24360837
- VMA16: null, homozygous diploid, systematic mutation set PMID:24360837
- VMA21: null, heterozygous diploid, systematic mutation set PMID:24360837; null, homozygous diploid, systematic mutation set PMID:24360837
- VMA3: null, heterozygous diploid, systematic mutation set PMID:24360837
- VMA4: null, heterozygous diploid, systematic mutation set PMID:24360837
- VMA6: null, heterozygous diploid, systematic mutation set PMID:24360837
- VMA8: null, homozygous diploid, systematic mutation set PMID:24360837
- VOA1: null, heterozygous diploid, systematic mutation set PMID:24360837; null, homozygous diploid, systematic mutation set PMID:24360837
- VPH1: null, homozygous diploid, systematic mutation set PMID:24360837
- VPS13: null, homozygous diploid, systematic mutation set PMID:24360837
- VPS17: null, homozygous diploid, systematic mutation set PMID:24360837
- VPS20: null, homozygous diploid, systematic mutation set PMID:24360837
- VPS21: null, homozygous diploid, systematic mutation set PMID:24360837
- VPS24: null, homozygous diploid, systematic mutation set PMID:24360837
- VPS27: null, heterozygous diploid, systematic mutation set PMID:24360837; null, homozygous diploid, systematic mutation set PMID:24360837
- VPS28: null, homozygous diploid, systematic mutation set PMID:24360837
- VPS29: null, homozygous diploid, systematic mutation set PMID:24360837
- VPS3: null, homozygous diploid, systematic mutation set PMID:24360837
- VPS30 (beclin 1): null, homozygous diploid, systematic mutation set PMID:24360837
- VPS35: null, homozygous diploid, systematic mutation set PMID:24360837
- VPS36: null, homozygous diploid, systematic mutation set PMID:24360837
- VPS38: null, homozygous diploid, systematic mutation set PMID:24360837
- VPS4: null, homozygous diploid, systematic mutation set PMID:24360837
- VPS41: null, homozygous diploid, systematic mutation set PMID:24360837
- VPS45 (Vps45p): null, homozygous diploid, systematic mutation set PMID:24360837
- VPS5: null, homozygous diploid, systematic mutation set PMID:24360837
- VPS60: null, homozygous diploid, systematic mutation set PMID:24360837
- VPS63: null, homozygous diploid, systematic mutation set PMID:24360837
- VPS8: null, homozygous diploid, systematic mutation set PMID:24360837
- VPS9: null, homozygous diploid, systematic mutation set PMID:24360837
- VRP1: null, homozygous diploid, systematic mutation set PMID:24360837
- VTA1: null, homozygous diploid, systematic mutation set PMID:24360837
- VTH1: null, heterozygous diploid, systematic mutation set PMID:24360837
- WHI2: null, heterozygous diploid, systematic mutation set PMID:24360837; null, homozygous diploid, systematic mutation set PMID:24360837
- WHI3: null, homozygous diploid, systematic mutation set PMID:24360837
- WSC3: null, heterozygous diploid, systematic mutation set PMID:24360837
- XBP1: null, heterozygous diploid, systematic mutation set PMID:24360837
- XDJ1: null, heterozygous diploid, systematic mutation set PMID:24360837
- YAL056C-A: null, homozygous diploid, systematic mutation set PMID:24360837
- YCK3: null, homozygous diploid, systematic mutation set PMID:24360837
- YCL007C: null, heterozygous diploid, systematic mutation set PMID:24360837
- YDL023C: null, homozygous diploid, systematic mutation set PMID:24360837
- YDL041W: null, homozygous diploid, systematic mutation set PMID:24360837
- YDL118W: null, homozygous diploid, systematic mutation set PMID:24360837
- YDR203W: null, homozygous diploid, systematic mutation set PMID:24360837
- YER119C-A: null, homozygous diploid, systematic mutation set PMID:24360837
- YGR122W: null, homozygous diploid, systematic mutation set PMID:24360837
- YIL012W: null, heterozygous diploid, systematic mutation set PMID:24360837
- YIL014C-A: null, heterozygous diploid, systematic mutation set PMID:24360837
- YIL059C: null, heterozygous diploid, systematic mutation set PMID:24360837
- YIL165C: null, heterozygous diploid, systematic mutation set PMID:24360837
- YJL009W: null, heterozygous diploid, systematic mutation set PMID:24360837
- YKE4: null, heterozygous diploid, systematic mutation set PMID:24360837
- YKL118W: null, homozygous diploid, systematic mutation set PMID:24360837
- YKL136W: null, homozygous diploid, systematic mutation set PMID:24360837
- YLF2: null, homozygous diploid, systematic mutation set PMID:24360837
- YLR169W: null, homozygous diploid, systematic mutation set PMID:24360837
- YLR171W: null, homozygous diploid, systematic mutation set PMID:24360837
- YLR279W: null, heterozygous diploid, systematic mutation set PMID:24360837
- YLR280C: null, heterozygous diploid, systematic mutation set PMID:24360837
- YLR282C: null, heterozygous diploid, systematic mutation set PMID:24360837
- YLR287C: null, heterozygous diploid, systematic mutation set PMID:24360837
- YLR294C: null, heterozygous diploid, systematic mutation set PMID:24360837
- YLR296W: null, heterozygous diploid, systematic mutation set PMID:24360837
- YLR297W: null, heterozygous diploid, systematic mutation set PMID:24360837
- YLR311C: null, heterozygous diploid, systematic mutation set PMID:24360837
- YLR374C: null, homozygous diploid, systematic mutation set PMID:24360837
- YLR428C: null, homozygous diploid, systematic mutation set PMID:24360837
- YML094C-A: null, homozygous diploid, systematic mutation set PMID:24360837
- YNR005C: null, homozygous diploid, systematic mutation set PMID:24360837
- YOL050C: null, homozygous diploid, systematic mutation set PMID:24360837
- YOR131C: null, heterozygous diploid, systematic mutation set PMID:24360837
- YPL205C: null, homozygous diploid, systematic mutation set PMID:24360837
- YPR050C: null, homozygous diploid, systematic mutation set PMID:24360837
- YPR170C: null, heterozygous diploid, systematic mutation set PMID:24360837; null, homozygous diploid, systematic mutation set PMID:24360837
- YPT6: null, homozygous diploid, systematic mutation set PMID:24360837
- YPT7 (Rab family GTPase YPT7): null, homozygous diploid, systematic mutation set PMID:24360837
